# melanosome assembly

Organism: Xenopus tropicalis
Source: Gene Ontology annotations
Aspect: biological process
Evidence codes: IBA biological aspect of ancestor; ISS sequence or structural similarity

The aggregation, arrangement and bonding together of a set of components to form a melanosome, a tissue-specific, membrane-bounded cytoplasmic organelle within which melanin pigments are synthesized and stored.

Genes annotated directly (3):
- hps1 (HPS1, biogenesis of lysosomal organelles complex 3 subunit 1): involved in, IBA
- hps4 (HPS4, biogenesis of lysosomal organelles complex 3 subunit 2): involved in, IBA
- abcb6 (ATP binding cassette subfamily B member 6 (LAN blood group)): acts upstream of or within, ISS

Identifier: GO:1903232
Synonyms: melanosome formation
Parent terms: is a melanosome organization; is a organelle assembly
